Transcription factor: ZNF570 (zinc finger protein 570)
Species: Homo sapiens
Database: ChEA3 tissue library, upper GI
Content: genes co-expressed with the factor in samples of this tissue

Co-expressed genes (300):
LLNLF-187D8.1, KLLN, CARD8, LDB3, FTLP1, NABP1, ESRRB, BTBD7P1, RPS3AP46, HMGN1P14, GPM6A, SLC25A5P3, ZNF397, SENP7, GUCA2A, AC126365.1, RPL35AP32, CFL1P7, RP11-317B7.2, UBE2W, UQCRC2P1, RP11-395C17.1, POM121L8P, RP5-994D16.11, CD177P1,
EIF1P7, CACNA1A, RP11-613H2.2, CASP5, RP11-154D6.2, DAQB-331I12.15, CYP4Z1, RIC8B, SCIN, RP11-179A10.2, LRTM1, CRB1, RP11-347H15.2, HS3ST3B1, SLC26A3, CDC42P6, ZNF26, RP3-455H14.1, ZNF70, PPARA, PCDHB1, GMFB, CLNK, CCNL1, TTC39C,
RP11-93O17.2, PRCP, PPM1N, OR4C50P, RP11-217O12.1, SLC2A4, KLHL34, SULT1A1, ZNF557, FADS3, LMO3, ZNF426, SYT14, ZNF414, ZNF268, RP13-93L13.2, NOG, SCYL3, PLEKHA3, AC006509.7, ATAD3C, HTATSF1P1, RP11-574M7.1, RP11-24B13.2, CPM,
KL, RP11-22C8.1, YIPF4, SLC3A1, CHST12, SHOX, SLITRK2, RGS16, PLA2G4C, MRPL37P1, RP11-229P13.2, L2HGDH, MSR1, GDPGP1, ARID3A, CTD-2062F14.2, GCNT4, PCDHGB1, TRIM41, DCD, C16orf54, SLC30A7, MYOG, IFITM10, HS3ST1,
PAN3, OSBPL6, SDC3, USP8, HSPA8P17, HEPACAM, MEIS3P1, CCNI2, AC008810.1, AL135745.1, RP11-484L7.1, KLHL33, NPM1P40, PTEN, GSTM3, BAP1, ZBTB8B, NOX4, WIPF3, PRRG3, SLC13A5, ZSWIM1, NXPE3, MYO15A, RP11-290O12.1,
C3orf70, NR6A1, EIF3LP3, USF1, RP11-325O24.5, TPH1, MTHFD2P1, ATXN3, CTD-2045M21.1, FAM228B, NTNG1, SINHCAFP3, NOTO, RP11-501C14.9, HMGB1P32, ZNF541, ARL2BPP6, SPATA4, TRABD2A, ETFBKMT, APOBEC3D, SOCS2, AL023875.1, EYA1, KCNJ3,
RIC3, ZNF83, CNTLN, LCMT2, OR2AH1P, XKR3, GYG2P1, SCAND2P, GUSBP3, RNF6P1, NKX3-1, CYP3A7-CYP3A51P, SRGAP1, IGBP1P4, ZBTB20, NF1P6, GABBR2, FSCN2, COMP, NLRP9P1, SSX9P, RIT1, LILRB4, ME2, HLA-DQA1,
PLCE1, ITGAX, RP11-93H10.1, TNFRSF13C, RP11-617J18.1, ADAM17, RP4-640E24.1, RP11-1217F2.22, TMEM106B, AC008686.1, ZNF280B, ELL2P3, AC000367.1, FBXL18, MIXL1, ASB8, RPS7P11, SLC60A2P1, STKLD1, HNRNPA1P54, TRIM38, FBXO33, CMA1, SPATA17, TMEM212,
APOOL, FAM124A, PGBD4, EEF1A1P11, PLD5, SCLY, RP11-6C10.1, FBXO15, ZNF100, GRIN2A, ARPC3P1, TTC19, ZNF7, ARHGEF26, PCDHGA10, OR9Q1, AF111168.1, POTEC, RPSAP48, RP13-313G19.2, ADRB1, RP11-354K4.1, PARP15, DUSP15, MAB21L3,
DGCR8, TBCAP2, RP1-34L19.1, WDPCP, CTD-2158P22.4, MIA2, PZP, BICC1, OR52N4, CADPS, RP11-70F11.2, CPB1, SLC4A8, RPL7P1, CCDC122, RP11-47F1.1, TAS2R10, RP1-99E18.2, GTF2IP13, ZNHIT1, RPSAP67, FCRL5, COL4A4, IGLV3-12, TPRXL,
KLRD1, RDH11, GOLGA6L6, MMAB, NCMAP, FFAR2, RP11-274M17.1, MIMS1, KCNV1, SENP5, KYNU, FAM111B, AF238380.8, RP11-586E1.1, CDRT15P5, LMOD3, BROX, NDUFS5P5, RP1-76C18.1, OR4G2P, MAPK11, RP11-347C12.9, COX7B, FAM107A, SNRPBP1,
AC073465.1, AC006445.6, FSIP2, RP11-66B24.3, RP11-111M22.2, AC109486.1, C2CD3, LINC02898, RP3-347M6.2, FRK, RP11-628J14.1, RP11-66N5.2, RP11-507K13.6, TFDP2, CEP43, FOXP1, CIDEC, ADH6, SLX4IP, TRPM6, XAF1, THUMPD1P1, OPA3, CALM1P2, CCDC169
